Organism: Rattus norvegicus
Source: miEAA, GO Annotations indirect mature

microRNAs (6):
rno-miR-1-3p, rno-miR-15b-5p, rno-miR-16-5p, rno-miR-206-3p, rno-miR-34a-5p, rno-miR-433-3p

microRNA set: digestive tract morphogenesis (GO:0048546)
